Gene set: plasma membrane part
Species: Homo sapiens
Database: Harmonizome dataset GO Cellular Component Annotations 2015
Description: Any constituent part of the plasma membrane, the membrane surrounding a cell that separates the cell from its external environment. It consists of a phospholipid bilayer and associated proteins. (Gene Ontology, GO_0044459)
Link: http://amigo.geneontology.org/amigo/term/GO:0044459
Set type: cellular component

Genes (2334):
SYNDIG1 CD163 FXYD1 SCN10A SLC4A2 KCND2 OR10Q1 OR8H2 EPS8L2 CALR AQP1 PSEN1 MREG SLC6A14 ENPP2 RIGI KCNA6 SCNN1G NPR1 SHC4 PTPRA TWF1 ATF4 MSR1 UPK2
OR9Q2 NEURL1 GNG3 KCNQ4 MCHR1 KIT KCNK5 ACKR2 CACNG1 FGD5 ITK TAAR5 BDKRB2 PROCR VTCN1 CNR2 SPRED1 IL1R1 HS6ST1 S100A6 PSENEN HLA-DOB CFLAR TLR4 SYPL1
MFRP RNF43 ST3GAL5 NME1 CD40LG ARF6 NPBWR1 EFNB1 GP2 JAK2 TNFRSF18 PLEK DNAJA3 TSPAN32 GPR52 GNB1L ABCC8 LCP1 CLDN8 KCNJ14 ACVR1C OR5D13 ITGAX NCSTN RASGRP3
SLC6A15 KCNH7 VAMP1 CACNG7 ADAM23 APC NLGN3 GNG10 PDE4B BBS5 GPR3 RACK1 CNGA2 PEX19 GLRA4 AGER ABL2 CDK5 PCDHB4 CLDN1 MELTF NPHS1 BIRC2 KCNK3 VAMP5
SLC26A4 TPSG1 SNTB2 FZD6 EVC2 KCNG3 ITGB7 CHRM1 PLPP1 SLC17A2 PICALM TRO TAAR1 STEAP4 ARSA SLC14A2 BBS4 SLC16A2 OR5AU1 GPR32 CYBB KCNIP3 GCGR SLC2A5 EFNA5
RAB13 AQP9 SLC12A6 BMPR1A BDKRB1 PDE4D TSC2 CD244 SLC31A2 NPY5R TFRC ANXA2 SLC24A1 PRRG2 MLC1 CASQ2 PERP CLEC4A GNAT3 RAB35 SH2D5 DPP6 KCNMB2 CACNA1S RAC1
OLFM2 IL17RE GGT5 GJC1 CLSTN3 OR5AS1 SLC10A1 FFAR4 RASAL1 PCDHB6 CNIH3 AKAP6 ASIC2 SLC26A5 GJB4 CHUK ROR2 OR8B8 CD82 SLC22A3 TCIRG1 YES1 EZR ITGA8 SLC25A13
SCN2A FERMT2 ABCB11 IFNG NCKAP1L F2RL3 FXYD7 PCDHB2 KLRF1 GGTLC2 C9 PTGS2 CAPRIN1 STX8 FZD3 GP6 TPBG CHRND TF EPHB4 PDGFB SHANK1 KNCN RAB34 OR6Q1
HNRNPM PTK6 MMP24 PTGIR GNG8 CRB1 ABI1 TFR2 NRG3 KCNK2 SLC22A1 MTNR1A CATSPERE GGT6 SLC6A7 KCNH1 CHRNB3 FYN SLC22A7 ATP2B2 SCN3A SLC38A5 NTRK1 KLRD1 CIB1
ESYT2 FRMPD2 CSPG5 GGT1 PGAP6 EFNA4 CACNG5 HPGD PCDH7 FAP LZTS1 KCNT1 GNAI2 MUC1 HLA-DRA ADAM17 ADORA1 GPR19 CDC42 VCAM1 CD63 KCNS2 FER NCR3 CXCL12
KCNN2 MAEA LHFPL5 SLC34A3 HPS1 SLC25A5 TENM1 TMPRSS11A DYSF SLC4A4 ABCA12 OPRD1 ROBO4 APC2 ADORA2A MET HLA-DRB3 PCDHA4 DUSP3 CCR5 ALCAM GYPA CDHR2 SLC27A4 RIMS2
CATSPER4 ABCC9 STEAP1B AIF1L PDE6A GNG4 TNFRSF13C EPHA2 FXYD2 AAK1 LRRC4B TM4SF1 GRID1 MEGF11 PRKD1 OR13A1 TRIP6 SLC3A2 SDC1 GP1BB VTN HBEGF KRT8 GRIN2A SLC29A4
CDKL5 GABRP ITGAE PKD2 PTPN4 STOM PHB1 EPHB3 SLC5A1 KCNK10 ABCC3 PKHD1 NPC1 CCKBR MPP2 FOLR2 ABCB6 SELP OR8K1 NLRP10 CATSPER2 KCNE3 GRM1 SNTA1 SLC26A1
PLXNB2 PTPRS DIAPH1 S1PR1 NRXN3 OR8A1 CNTN2 SLC22A8 GPER1 OR5J2 NOS3 CRIPTO NSG1 PCDHAC1 CALHM3 CLTC WWC1 NLGN4X CELSR1 TRABD2B SLC10A6 SLC7A2 ADAM29 ATP1A2 HTR1E
TACR1 MPDZ ACVRL1 IGF1R CYP4F12 QRFPR BCAP31 SLC38A2 PTPN7 EEF1A1 ARC RGS7 ADORA3 SPTA1 HLA-DMB TNFRSF4 SLC24A2 NHERF4 MR1 ITGAM ARHGEF2 CALHM1 KCNG1 ANO1 CNKSR2
CD247 CXCR2 OR8H3 OPN3 ADRA2A ABCC4 TACR3 TAAR8 GP1BA HCN4 CACNG3 PLD1 SMAD7 GRIK1 PSEN2 CHRM5 ARHGDIA HLA-DOA PTP4A1 SLC25A4 KDR CACNA1B CHRNB2 GPC4 SLC1A1
CLCN1 LPAR1 SCN11A GLRA1 RHOH TRPV6 ATP12A PTPRG CD81 MMP14 CTNNA1 ACE STRN GRIN1 GYPE FLRT3 RDH8 CD47 MEP1B SRPX2 HLA-DQB1 OR5P2 FCER2 KCNMB3 CD5
PIP5K1A LPAR2 XCR1 IL12RB1 PLGRKT CD34 PDE6G PCDHB11 DCSTAMP PKP4 GNG7 SMO SNPH CADPS2 GPNMB GPR149 GPR15 HLA-DQA2 SLC25A3 PTPRN2 SYTL2 RGMB CD2 EPHA5 P2RY2
FGA NEU3 GPC1 GPR39 SACM1L TNFRSF9 IRAK1 AVPR2 SELE PKD2L1 HTRA2 TLR2 SEMA4F GFRA3 TAS2R43 PKD1L1 OR5B2 MFGE8 GNAZ ULBP2 POPDC1 CSPG4 AKT2 OSCP1 MAPK8IP3
SYTL3 SLC34A2 SLC16A1 ADORA2B CYTH1 PTPRM S100P KCNH8 GABRA4 SLC11A1 MTNR1B NPBWR2 CNPY2 CCKAR IL4R SDCBP SNTB1 CYBA LRFN2 NOX1 IQGAP1 CASQ1 CHRNB4 SLC39A5 PTPRZ1
ICAM5 CBL CD8A RAMP1 CD70 EFNA1 USP8 IL2RG SIPA1L1 TRHDE CALHM5 ZNRF2 UGT1A1 LAMP1 CCR8 OR5B12 DENND1A CD276 HLA-DPB1 GAP43 CD274 AQP2 ABCC1 LHCGR CHRNA3
IL6 BEST1 ATP6V0A4 SLC28A1 LANCL1 PCSK9 FLT4 AZGP1 CAVIN2 PI4K2A KCNJ11 TM7SF2 WHRN SLC12A2 SPTBN5 EFNB3 ARL6 GRIK5 EPHA10 SLC34A1 DLK1 LAT LCK TNFRSF10C OR3A2
OR5M3 MME SLC27A5 SERPINA5 NOXA1 OR8B4 DVL1 LGR6 SYNPO TACSTD2 FXYD5 FGD2 GABBR1 CD83 CLCA2 AQP7 PTK7 CDH1 PDCD1 PTGER3 SLC20A1 KCNJ5 CACNA1A SPTBN1 P2RX3
SLC33A2 SPTAN1 CRHR2 CHRNA10 KCNB2 KCNG2 BACE1 CASK COL25A1 ITGAV SSTR3 NCR1 CD72 LRRN4 PTPN3 NRG1 MMP16 TEK SYK SIRPB1 IL13 C7 DCLK1 GJB6 OR5W2
TNFRSF13B KRAS LPAR4 CD164 BSND PCDHA10 AQP8 RP2 KCNA7 GNA14 OR5AK2 IL17RB OPRL1 TNIK FLRT2 GLRA2 GPR34 ADAM2 F2RL1 SLC22A9 SLC4A9 CACNA2D3 PLXNA2 TYROBP CXCR4
PTH2R TGM2 TRADD IGSF6 UPK1A TSPAN12 P2RX2 TBC1D10C TRPV5 LDLRAP1 C5AR2 PCDHA8 CYSLTR1 TAS2R4 TPM1 CAMK2N1 CCR3 PDLIM5 IFNL1 SNAP25 P2RY6 SPTB EVC CHRNG CPT1C
GP5 SLC1A6 CDC42SE2 PDE6B LY6E EDA2R ABCF2 CALY RHAG PCDH11X AKR1A1 FCER1G USH2A ASIC3 PEAR1 EFNB2 ITGB4 ASTN1 NPC1L1 PDE2A UNC13C AVPR1B HLA-DRB1 CDC50A GABRQ
CLDN15 OTOG ZFYVE27 EPHA3 CCRL2 KCNA5 EXOC4 CD28 OR1E2 ITGA2 THEM4 LZTS3 GPRC5A TLN1 RHCE B2M LTK SLC10A2 CXADR SLC35G2 RGS19 SLC38A1 ACVR1B B4GALT1 ADRB1
BTN1A1 ITGA5 RS1 FLOT2 SGIP1 ITPR3 TSPAN31 GABBR2 CR1 SCTR EPHA8 SCN1B KCNK16 GGT7 TRHR MPZL1 GJA3 SLC22A13 GPR87 CACNA2D4 ATRN TANC1 C8B SLC12A4 HAS1
EDNRB DLGAP2 ABCC2 SIGLEC6 MGAM RAMP3 GRID2 MSN SGCZ RASA3 RIMS4 CD36 LOC102725035 FGF8 TMPRSS11F OR10W1 HTR1B TLR6 CALHM2 CEACAM5 NINJ2 BCR GRIN2D ZAP70 NEDD4
CFL1 GRIA2 DLL1 IQGAP3 SEPTIN2 NTRK3 MIEN1 GPR137B NCF2 ABCB8 OR8D1 CD46 ADGRG1 INSR TBC1D5 KCTD12 ART1 MS4A1 PCDHA6 C1QTNF1 RHCG APOE KCNE5 HTR3B GRIN3B
TSPAN33 RNF31 SNX5 OR10J1 NF1 NIPSNAP1 OR5A1 NPFFR1 GJD3 SLC6A9 RYK EFNA3 SLC52A1 SLC24A4 GRM4 FCGR3A KCNT2 SLC7A10 NPR3 ATP6V0D1 EPS8 CD4 SLC26A7 GPR171 GUCA1A
UPK3A TAMALIN SHROOM4 TRPM6 ZC4H2 BBS2 ARRB2 ADGRE1 KCNA4 SYT13 CD200 CBLIF CEACAM6 PALM ARF1 SLC67A1 GNAT1 ATP6V1E1 RASA4 FRS2 GPR55 SLC2A9 SLMAP CCR10 LRP2
IL17A EPS8L1 HTR4 OXTR TMC1 GABRR1 TEC ANKH SLC8A1 ARL2 ENPEP HLA-DRB4 FGG GABRR3 PLET1 OTOA AMOTL2 GPR21 LIN7C OR8J3 CLASP2 CD3E MAPK3 OR5K3 SLC4A8
OR5M9 BIN1 NOS1 PDCD6IP KIR2DS4 DDR1 SLC17A1 TNFRSF14 CASP10 HSPA2 GNAT2 GZMB KCNJ6 SHANK2 OR5K2 OR8K3 SCUBE1 RHBDL1 STXBP5 SLC30A5 PRKCI KCNE2 GPR50 CAVIN3 SLC16A6
KCNH4 PCDH1 ITGA6 IL13RA1 AGTR2 GABRD DLGAP3 GRM5 VIPR1 DLG3 NETO2 KIR3DS1 PLXND1 CCR9 RTN4RL1 PTK2B SLC12A7 SCN4B DUOX2 LDLR PTEN PCDH8 PDXP CD69 DUOX1
LRRC7 GUCY2D ABCC11 CAV3 LRRTM1 GABRA3 ULBP1 IL36R AXIN1 SEMA7A PLEK2 TLR9 GRB2 OR5K1 SLC22A14 MAP4K2 PFKM TNFRSF1A CD8B MACF1 IL15 ACVR1 NF2 NIPSNAP2 KCNMB4
MUSK CLEC1A STXBP3 SLC4A10 PTH1R STX3 PCDHB12 CSF2RB SCN5A OR9G4 IFIT5 SLC9A1 DLG4 FARP1 MAS1 RAB27B KIF17 FLVCR1 C8G SNX27 PLD2 PODXL2 CD58 MYOF CD3G
KIR2DL3 KCNK12 KIR2DL1 GABRR2 CLEC1B ABCB5 TSPEAR SLC13A5 IL23R AHNAK OR5H1 ITLN1 CHRNA5 GNGT2 CYTH3 LMAN2 SLC16A4 ICAM2 BTK SSTR1 ABHD12 P2RY4 PTPRJ DSCAM PRPH
BBS9 RGR CACNA2D1 GHR TMEM235 COMT BFAR RASGRP2 CLPTM1 CD9 NGFR FGFR3 LIFR RANGRF KCNA1 CNTNAP2 IFNAR1 GUCA1B TMEM123 OR10V1 HCN1 SLC22A12 CAV2 CD80 TRPV4
MC5R KL NOX4 CACNA1C THY1 SPRY4 CA2 JUP CCR4 EPB41L5 NCKAP1 PRICKLE2 ENPP3 MCAM KCNIP2 KCTD16 KCNAB1 CALHM6 HTR1A CD1E SNTG1 MRC1 GPR161 SLC15A2 SLC52A2
ACVR2A PRIMA1 GNGT1 OR5C1 KCNJ3 HCN2 P2RX6 PCDHA11 LIN7B LRRC32 LGALS3 CD40 FAF1 ITGA7 C8A TNFSF15 ITGB2 KIR3DL1 PGM5 ADRA2C KLRC2 PDGFRB PHLPP2 ADRM1 TRAF2
NTRK2 ATP6V1A GNB1 CLTB CX3CR1 ITGA3 ALK FSHR MAPRE1 COL13A1 MTCL1 STOML2 TBXA2R IL9R CD22 OR8I2 RYR1 GABRE IRGM PDZK1 ADRA1B CACNB4 NSMF HS3ST3B1 IRS1
ENTPD1 KIR2DS3 PKD1 SLC7A5 GRIK2 TRAF5 DSP GNRHR SLC6A13 P2RX4 GLRA3 CAVIN1 SCARB1 PRSS42P OR6B3 ICAM4 NECTIN3 CHRNA2 SLC5A6 FZD9 SLC2A4 TRDN SHROOM2 KCNU1 SLC46A1
PCDHAC2 GPR183 GPR35 CNR1 SHANK3 CD79A DSTYK SLC4A3 STBD1 GRIK4 FOSL1 GZMA EEA1 PPM1A ROBO2 CHRNA1 CTNNB1 CD84 INSRR PIP GGTLC1 ATP4B PLSCR1 PRKCQ NPFFR2
SCN7A SLC22A11 ERRFI1 CACNG6 SLC16A8 BBS7 FBXO45 CNTFR DDR2 CR2 IQSEC3 SLC22A6 CD74 NETO1 CXCL9 KCNC1 HHIP CD79B PTPN22 SLC7A9 GNA13 GJA4 SLCO4C1 EMP2 DDN
OR5AC2 HTR2C LYPD3 LYN DPP4 HVCN1 CATSPER1 ATP1B2 SNX9 PODXL EPCAM TMBIM6 ABCB4 SLC2A2 GPR17 SLC10A4 MMP17 ABCG8 CLTCL1 IFITM5 GABRB2 CXCR5 APP CDH16 OR5M8
GPC6 NPNT ERC1 PLVAP GRIN2B KCNN4 LRFN3 FOLR1 UPK1B BST2 GABRG3 SGCA KCNV1 TAAR2 OR5H6 SCIMP KCNB1 NRCAM GRM7 IFNGR1 SSTR4 ENG AQP10 TMPRSS11E IRAG2
ATP7A DRD2 PROM2 HMOX1 GPR65 TOLLIP ITGB1 CNGA3 ITGA2B CACNG8 FASLG BMPR1B SLC4A7 ITGB6 GRIN3A MPP4 FLOT1 ABCC5 GPC5 NDRG4 ABCA7 ZNRF3 DLGAP1 NUMB CYLD
GRID2IP BCL10 SLC20A2 GNA12 FGFR2 ADGRB1 CD160 BIN2 SCN1A SYT1 SCN4A MC2R LRFN1 SYNGAP1 CACNA1F PTPRO TNFRSF25 GJC3 BMX PCDHA1 SIGLEC9 TMEM17 AQP5 HLA-F SEMA4D
PILRB TYK2 GJC2 GRPR ATP2B4 SCN3B GPR31 KCNMB1 MARCO NMUR1 LGR5 F3 SSTR5 OR5H14 MARVELD2 ANK2 OR52A1 NKG7 OSMR CD52 EPB41L3 TMEM114 ITGA9 DIABLO PCDHB15
SLC2A8 RGS2 TGFBR1 TPO GPR6 AP2A2 ATP1B4 FCN1 ANK3 SLC6A1 CD96 LRRTM3 HCRTR1 SLC9A3 IL33R KIFAP3 OR5A2 PACSIN1 TTC8 TSPAN15 TNFSF10 PRR7 KCNK7 STX2 STAB1
GPR4 BLK GAD2 NCF1 CD99 ATP1B3 SRCIN1 MUC4 GJA9 ATP1A4 IL2RA HEG1 IL27RA TIAM1 IL12RB2 DSG1 EPHA4 DRD5 NTNG1 GRIP1 PRRG1 L1CAM GJB5 GNAI1 PTAFR
YKT6 CHRNA6 MPL KIR2DL4 RDX RASA2 OR5AP2 APOM IL7R NLGN2 EDNRA INHA OR5H15 CMKLR1 TREH GABRG1 LRP6 SGCB VIPR2 LILRB1 GRIK3 TESC OR14I1 KCNN1 VSIG2
TTYH1 CCR2 HYAL2 FXYD3 CLCN3 PIGR FES NCR2 KCNE4 GNG5 TRIM27 SYNE2 SLC18A3 SYT11 KCNF1 EPGN GPR68 DPEP1 SCARA5 OR5L2 KCNK9 TNFSF11 EDA TJP1 FCER1A
CLCNKB NHERF1 XPR1 LRRC4 OR5K4 FXYD4 LYVE1 MUC13 ATP1A3 CALHM4 HLA-E B3GNT3 KCNC3 EBP P2RY1 KCNK13 P2RY11 CLDND1 ARHGAP44 FZD4 KLHL17 HTR1D LNPEP DCBLD2 ABCG5
SLC16A10 BTLA PTGER1 MMD TRAT1 CTTN MYO10 KCNJ10 VAMP2 SLCO1B3 TRPC4 MS4A2 TMPRSS11D MYH9 PSD3 CD53 CDH2 HTR1F ACP1 PRKCZ NEO1 SLC17A5 CMKLR2 HLA-G STIM1
TNFRSF21 LIPE PTPN6 FZD10 S100A10 CD86 CORO1A CHRM4 MCOLN1 SLC28A3 RXYLT1 DLG2 OR8B12 ATAD1 OPN1SW CLSTN2 SLC6A6 CLEC2B AMOTL1 THBS1 LAPTM5 TRPM8 CCR6 IL17RA KCNC2
GPIHBP1 IFNGR2 COL17A1 GJB3 GPR25 TNFSF8 GPA33 SLC7A1 DST PLB1 KCNH5 SLC30A3 NOTCH2 KCNJ12 SLC29A1 OR8U1 NOXO1 SLC22A5 IL17RC PCDHA7 TRAF6 GPR37 GJD2 TGFA OR6B2
SLC25A14 CCR1 NDUFV2 MC1R C3AR1 SEPTIN7 FKRP NOD1 SLC40A1 GJB2 LAG3 CHRNA4 GAS1 OR5B17 CACNA1D MAP2K2 TM4SF5 F10 CPEB1 SCN2B KCNC4 SMPD2 CCR7 OR9I1 TRAF3
RACGAP1 GRIA3 ULBP3 CXCR3 SLC16A5 S100G EPHA7 RGS11 PTPRC JAG2 GNAS P2RY12 GABRB1 CNNM2 SLC13A2 NDUFS7 CLDN3 TMEM231 VWF CD19 SHC1 ECE1 KCNK4 GNAI3 SLC26A6
HCRTR2 CD1A LRP4 IL11RA TNFSF13 SRI LTB4R2 CD33 ICOS CLCNKA C6 KIR3DL2 PLAUR CDC37 NRXN1 SORL1 GRIA4 SLC4A5 CACNA1E HAS2 IL2RB SLC6A3 UMODL1 SLC22A2 IRAK2
SPTBN2 ASIC4 SLAMF1 CFAP126 TMEM240 PTPRU HAS3 SELL GABRA2 NKD2 SERPINE2 FRK CXCR6 PTPRB MAL2 RHD SLC12A3 CASP8 GUCA1C CDH17 TSPAN14 LPO VWC2 SYP MPZ
TIE1 MAPK1 TGFB3 SLC12A1 GPRC5C TJP3 MLANA MYO7B STX7 DCC SI KCNIP4 STYK1 KCNJ2 LAMP5 F2RL2 GSR GNAL ANXA5 SLC17A3 SIGLEC7 RAB25 DMTN KCNA2 SGCG
GJB1 EREG MMP15 SYNE1 OR8H1 NPHS2 CDH4 CA11 OLFM1 CD6 ACY3 TNFSF4 TNFRSF11A HSP90AB1 CD1D F2R H2BC1 KCNH6 SLC39A14 AMPH RIPOR2 CSK PTK2 TH ACKR4
SLC15A1 TSPAN7 KCNV2 SELPLG TGFBR3 CBLN1 PTPRD CATSPERD HCAR3 GPR176 OR5D16 ATP6AP2 SLC6A12 SLC10A3 AQP4 TMED10 ADCYAP1R1 SRMS ATP7B TSPAN13 OR14C36 ITGA1 ITGB3 ADAM8 SLITRK6
OTOF CLCA4 TRABD2A ARL13B MYO7A EPHA6 GP9 PTCH1 FOLH1 UTRN LRP12 SLC14A1 DAB2IP OR8J1 ITGA11 IL10RB RET MERTK TRPM2 MARK2 MST1R CYBRD1 GPHN OR14A16 STK26
DLG1 KRT19 GABRA1 WDPCP NPY2R C2CD5 SLC22A17 GRM3 CATSPERB AMHR2 HRH1 TNK1 MTMR2 CACNB2 SHISA9 MICA EHD2 ECEL1 OR5D14 SDC4 SLC1A2 FAS RUSC1 PROM1 TLR3
KLRF2 GEM CLCN5 IFNAR2 STC1 MINK1 FLRT1 UMOD SLC16A7 ABHD6 SCRIB ERBB4 GJA10 BCAM GJA8 MYO6 SLC31A1 CLEC4M CD3D CLDN4 CTNNA2 SLC6A8 MYO1D SLC4A1 MUC17
PRKAA1 SLC39A6 SH3YL1 OR14J1 SGCD MILR1 LTB4R STK39 IRAK3 CHRM2 GM2A CLTA CSF1R TBCD BTN2A1 ADA EVI2B MEGF10 PTPRK RAPSN STX4 SLCO2A1 ANTXR1 RAPGEF6 OLR1
KCNK18 CAPN3 ASPSCR1 IKBKB FFAR2 CD27 SLC1A5 KCNK6 ABCA2 ART3 TRPV2 MAL ATP8B1 PCDH12 CARD11 GJB7 KCNH3 GABRB3 ATP1A1 ITGAD PLEKHA1 BBS1 NOS1AP ABCD4 ROR1
CYP4A11 SLC10A5 LCT ESYT3 NTNG2 OR8B3 HOMER1 NCAM1 CATSPERG TACR2 GNA11 SLC6A11 FLT3LG MYO1C SNCAIP VASP GABRG2 CD37 CACNB1 GABARAPL1 TCTN2 SLC13A4 HCK LRRC4C PLG
NECTIN1 SLC26A9 PPP1R9B JAK3 CNIH2 HTR2B FLT1 OR8B2 OR9K2 ADRB3 ELAPOR1 THBD SYDE1 CNGA4 RAB17 S1PR3 S1PR4 EXOC7 IL17RD GYPC ADCY3 OR5D18 SLC6A17 DMD C5AR1
PTGIS CSF3R HAX1 MDGA1 EGFR TAAR6 ADCY9 LRRTM2 HRH2 TRPM1 KIRREL1 VAMP3 APH1A ATP6V0D2 CLCA1 SGCE SSPN EPN3 TNK2 SCN8A KCNQ5 OR11L1 CLEC5A SSTR2 OR5L1
SCNN1A HLA-DRB5 EPS15 CLDN7 TGFBR2 SLC23A1 TM2D1 OR5P3 RIPK1 SLCO1B1 KCNJ16 SLC6A18 HEPH BMPR2 CLEC2D CNGB1 CLDN19 CACNG4 GNA15 CEACAM1 GNG2 P2RX1 TNF EPHB2 STAB2
RASAL3 ATP2A2 TSPAN9 OPRK1 CACNA1I APCDD1 ABCA4 ATP4A GPC3 MUC20 KCNMA1 MLNR ADGRL1 AJAP1 DRD3 TSHR BPI IL1RAP JAK1 CFTR SLC38A4 MPP3 EPHB1 GABRA5 MFSD2A
HLA-DPA1 SLC16A3 DSG2 MTDH GJA5 ENOX2 ADRA2B TAS2R46 SNTG2 DTNA CD59 ADGRV1 RTN4RL2 SCNN1B ST14 ANTXR2 ALOX15 KCNG4 GOLM1 SLC18A2 KCNK1 KCNS1 OR8D2 PCDHA5 DAB2
ERBB2 AP2A1 ANPEP TRPC3 HFE MIP GLRB M6PR CNTNAP1 KCNAB2 MAP7 KANK1 CD44 PATJ GUCY2F APLNR CDK16 HDAC6 OR1D2 CNGB3 KCNS3 RGS14 SLC7A8 NCS1 MATK
P2RX5 FGFR4 ADAM9 P2RX7 CACNA2D2 GRM2 HTR7 CHRNA9 ZDHHC2 EPHA1 CNTNAP4 AVPR1A SLC39A2 OLFM3 TMPRSS11B TMPRSS9 ENPP1 KLRC1 ERBIN NTSR1 IGF2R ASIC1 GNAQ OR8U3 RASA1
RAB21 PIP5K1C CACNA1H FGB KCTD8 ORAI1 OR5AR1 SIGMAR1 CLN3 TENM4 ARRB1 KCNQ3 TM9SF2 DLC1 RASAL2 LRP8 G6PD PHEX ROM1 GJD4 ITGB8 TRPC6 NPY1R SRGAP2 TYRO3
ADGRA3 FUT1 CRHR1 PAK1 OCLN SLC38A6 HCN3 CEACAM4 HOMER2 ADRA1D ADRA1A OR9Q1 KCNA10 SLC6A4 PTGFR ITGAL HRH3 KTN1 OR8K5 KCNJ1 CASR IL6R INPP5K NHS JTB
RHO RAB26 SLC11A2 PDE9A AHNAK2 SIT1 AKAP9 KCNJ13 GJA1 CACNG2 C5 SLC1A4 BSG REEP2 IGFBP2 CLDN12 SHISA6 SLC6A20 RIMS1 MPP7 TRPV1 SLC28A2 KCNIP1 SLC6A2 SLC9A4
PDGFRA NLGN4Y CA9 CACNA1G VANGL1 DRD1 ATP2B1 SLC29A2 OR5B3 CAMK2A SLC16A12 SLC7A7 TRPC1 PTGER2 PCDHA3 LGR4 CD226 CNGA1 KCNJ9 P2RY14 ITGA4 PRLHR ATP1B1 TRPA1 SYTL1
RCE1 CATSPER3 VSIR PIANP PICK1 SLC19A1 OR8D4 GNG11 ERBB3 CD300C KCNH2 DNM2 CALCR RGS9 NCMAP NAIP AP2B1 ANK1 VWC2L GNG13 ABL1 NPSR1 CYS1 OR5M1 ITGB5
KCND3 SOCS6 RGS6 ICAM3 PJA2 SORBS1 CD300LG KCNJ8 SPATA13 OR5M10 SLC5A12 SLC3A1 AGTR1 NHERF2 GRIA1 CAV1 TMPRSS2 PRKCG SLC39A4 ARF4 MYO1A GOPC NAPEPLD FFAR3 HLA-DQB2
LPAR3 ARHGAP32 STEAP2 CACNB3 IFNLR1 VANGL2 TRIP10 TXK KCNQ2 CD1C OPRM1 XG AMN GRM8 PLXNB1 FGFR1 CRB3 CLSTN1 KCND1 AQP3 DRD4 DAG1 STEAP1 RAB27A CTLA4
CD48 KCNA3 CXCL10 CEACAM8 AMOT CARMIL2 WLS SLC26A3 SLC33A1 SCN9A RAPGEF2 ADGRG2 NCF4 SLC26A2 AP2S1 SPRY2 CADM2 TUSC3 IGDCC3 MEP1A RHBG AIF1 SLC35A1 CYP4F2 SGMS2
OR5B21 GPR12 HPN TIRAP DTNBP1 LIN7A CHRM3 NMBR SLC22A4 TRPC5 ABCA13 DEGS1 ACVR2B DISC1 SNX18 FCRL6 ADGRE2 HTR6 GABRA6 FADS2 ANXA1 GYPB GRIN2C ATP6V1B1 SLC5A8
CUBN ANKS1B CDH15 JAG1 ADGRE5 PCDHA2 GPR143 ABCG1 P2RY13 SLC23A2 RAMP2 CHRNB1 SLC6A19 RPS3 UNC13A KCNK15 FAIM2 SEMA4C KHDRBS1 FN1 EMB PCDHB3 SLC2A1 CABP1 MAGEE1
FFAR1 FLT3 CA4 ITGA10 GPR20 NOX3 TMEM11 GRM6 GPR22 ROBO1 EPHB6 PRKG2 PTPRF PDE4A MAGT1 PORCN KCNQ1 MC3R HTR3A TGM3 CSF2RA SLC17A4 PPP3CB AP2M1 AXL
ERC2 GNAO1 FCAR GNG12 FAT1 OR5AN1 CD151 HOMER3 SHROOM3 ABCA1 HTR2A NTSR2 PACSIN2 MPP1 LRRC26 TAS2R16 ASGR1 IL6ST GRK1 SLC38A3 LRRTM4 RRH CHMP4A CHMP4B GPR75
ABCC6 SRC OR6P1 KCNJ4 CHRNE KCNK17 HTR5A KCNJ15 FGR PLA2G4F ICAM1 NPTN SLC4A11 ADRB2 ZYX MYO1G SLC30A1 SLC52A3 DHRS3 SLC43A1 PLPPR4 ADAM10 CLTRN KCNE1 TCTN3
AQP6 KIF18A IL1RAPL1 HRH4 CADM1 LRP1 PDPN NLGN1 FADD GAL3ST1 OR5I1 OR5M11 SLC60A2 NOTCH4 TLR1 STEAP3 TRPC7 RTN2 SLC7A6 PTGDR2 IL4 FERMT1 NAALADL1 RXFP3 JAM2
CDH13 CTSV SLC25A11 CD55 OR5H2 EPOR CALCRL SLC12A5 TMEM67
